# cerebellar hypoplasia

Organism: Xenopus tropicalis
Source: Alliance of Genome Resources disease annotations
Evidence codes: IEA electronic annotation

A cerebellar disease that is characterized by a cerebellum that is smaller than usual or not completely developed.

Associated genes (6):
- nav3 (neuron navigator 3): implicated via orthology, IEA based on Nav (Dme)
- pi4ka (phosphatidylinositol 4-kinase, catalytic, alpha): implicated via orthology, IEA based on PI4KA (Hsa)
- nav2 (neuron navigator 2): implicated via orthology, IEA based on Nav (Dme)
- nav1 (neuron navigator 1): implicated via orthology, IEA based on Nav (Dme)
- ints8 (integrator complex subunit 8): implicated via orthology, IEA based on INTS8 (Hsa)
- exoc2 (exocyst complex component 2): implicated via orthology, IEA based on EXOC2 (Hsa)

Further genes annotated to more specific terms (7):
ncoa7, cdk14, cdk15, oxr1, cdk18, tldc2, cdk5

Identifier: DOID:0070338
Synonyms: congenital cerebellar hypoplasia
Parent terms: is a cerebellar disease; is a Nervous System Malformations; is a Developmental Disabilities
Child terms with annotated genes: cerebellar hyplasia/atrophy, epilepsy, and global developmental delay (3); lissencephaly 7 with cerebellar hypoplasia (4)
